spliceosomal snRNP complex
Bos taurus, Gene Ontology annotations

A small ribonucleoprotein complex involved in formation of the spliceosome.

Identifier: GO:0097525
Parent terms: is a small nuclear ribonucleoprotein complex
Child terms with annotated genes: U5 snRNP (20); U1 snRNP (24); U2 snRNP (27); U4 snRNP (22); U6 snRNP (9); U4atac snRNP (2); U11/U12 snRNP (9); U4/U6 snRNP (1); spliceosomal tri-snRNP complex (44)
Aspect: cellular component
Evidence codes: IEA electronic annotation; ISS sequence or structural similarity

Genes annotated directly (4):
- PRPF4 (pre-mRNA splicing tri-snRNP complex factor PRPF4): part of, IEA; ISS
- SNRPA (small nuclear ribonucleoprotein polypeptide A): part of, IEA
- SNRPB2 (small nuclear ribonucleoprotein polypeptide B2): part of, IEA
- SNRPD2 (small nuclear ribonucleoprotein D2 polypeptide): part of, IEA

Further genes annotated to more specific terms (75):
- A0A3Q1LQK3
- A0A3Q1M0D1
- A0ABI0NQ32
- AAR2 (AAR2 splicing factor)
- Bos taurus (cattle) U1 spliceosomal RNA (ENSBTAG00000044742.2)
- Bos taurus (cattle) U1 spliceosomal RNA (ENSBTAG00000045364.2)
- Bos taurus (cattle) U1 spliceosomal RNA (ENSBTAG00000064858.1)
- Bos taurus (cattle) U4 spliceosomal RNA (ENSBTAG00000043625.2)
- Bos taurus (cattle) U4 spliceosomal RNA (ENSBTAG00000043625.3)
- Bos taurus (cattle) U4 spliceosomal RNA (ENSBTAG00000044452.3)
- Bos taurus (cattle) U4 spliceosomal RNA (ENSBTAG00000044452.4)
- Bos taurus (cattle) U4 spliceosomal RNA (ENSBTAG00000044700.2)
- Bos taurus (cattle) U4 spliceosomal RNA (ENSBTAG00000044700.3)
- CD2BP2 (CD2 cytoplasmic tail binding protein 2)
- DDX23 (DEAD-box helicase 23)
- DDX39B (DExD-box helicase 39B)
- EFTUD2 (elongation factor Tu GTP binding domain containing 2)
- F1ME11
- G5E5I0
- HTATSF1 (HIV-1 Tat specific factor 1)
- LOC107131530 (small nuclear ribonucleoprotein F)
- LOC107132243 (U6 snRNA-associated Sm-like protein LSm6)
- LOC107132556 (small nuclear ribonucleoprotein G-like)
- LOC112441915 (uncharacterized LOC112441915)
- LOC112442108 (uncharacterized LOC112442108)
- LOC112442112 (U4 spliceosomal RNA)
- LOC112442478 (uncharacterized LOC112442478)
- LOC112442676 (small nuclear ribonucleoprotein E-like)
- LOC112444378 (U6 spliceosomal RNA)
- LOC112445002 (HIV Tat-specific factor 1)
- LOC112447595 (U6 spliceosomal RNA)
- LOC112448176 (uncharacterized LOC112448176)
- LOC112448641 (uncharacterized LOC112448641)
- LSM3 (LSM3 homolog, U6 small nuclear RNA and mRNA degradation associated)
- LSM4 (LSM4 homolog, U6 small nuclear RNA and mRNA degradation associated)
- LSM5 (LSM5 homolog, U6 small nuclear RNA and mRNA degradation associated)
- LSM7 (LSM7 homolog, U6 small nuclear RNA and mRNA degradation associated)
- LSM8 (LSM8 homolog, U6 small nuclear RNA associated)
- LUC7L (LUC7 like)
- LUC7L2 (LUC7 like 2, pre-mRNA splicing factor)
- LUC7L3 (LUC7 like 3 pre-mRNA splicing factor)
- PAAF1 (proteasomal ATPase associated factor 1)
- PDCD7 (programmed cell death 7)
- PRPF18 (pre-mRNA processing factor 18)
- PRPF3 (pre-mRNA processing factor 3)
- PRPF31 (pre-mRNA processing factor 31)
- PRPF40A (pre-mRNA processing factor 40 homolog A)
- PRPF6 (pre-mRNA processing factor 6)
- RBMX2 (RNA binding motif protein X-linked 2)
- RNPC3 (RNA binding region (RNP1, RRM) containing 3)
- SART1 (spliceosome associated factor 1, recruiter of U4/U6.U5 tri-snRNP)
- SF3A1 (splicing factor 3a subunit 1)
- SF3A2 (splicing factor 3a subunit 2)
- SF3B1 (splicing factor 3b subunit 1)
- SF3B2 (splicing factor 3b subunit 2)
- SF3B3 (splicing factor 3b subunit 3)
- SF3B4 (splicing factor 3b subunit 4)
- SF3B5 (splicing factor 3b subunit 5)
- SNRNP200 (small nuclear ribonucleoprotein U5 subunit 200)
- SNRNP35 (small nuclear ribonucleoprotein U11/U12 subunit 35)
- SNRNP40 (small nuclear ribonucleoprotein U5 subunit 40)
- SNRNP48 (small nuclear ribonucleoprotein U11/U12 subunit 48)
- SNRNP70 (small nuclear ribonucleoprotein U1 subunit 70)
- SNRPB (small nuclear ribonucleoprotein polypeptides B and B1)
- SNRPC (small nuclear ribonucleoprotein polypeptide C)
- SNRPD1 (small nuclear ribonucleoprotein D1 polypeptide)
- SNRPE (small nuclear ribonucleoprotein polypeptide E)
- SNRPF (small nuclear ribonucleoprotein polypeptide F)
- SNRPG (small nuclear ribonucleoprotein polypeptide G)
- SNRPN (small nuclear ribonucleoprotein polypeptide N)
- SNU13 (small nuclear ribonucleoprotein 13)
- TSSC4 (tumor suppressing subtransferable candidate 4)
- TXNL4A (thioredoxin like 4A)
- TXNL4B (thioredoxin like 4B)
- U2SURP (U2 snRNP associated SURP domain containing)
